Relations of Homo sapiens PSMD12 in curated interaction databases, through Pathway Commons

PSMD12 interacts with ABRAXAS2 (IntAct) [PMID 19214193]; ACLY (BioGRID) [PMID 35831314]; ACTA1 (BioGRID) [PMID 35831314]; ADRM1 (IntAct/BioGRID/HPRD) [PMID 16990800, 24811749, 26186194, 26344197, 27114451, 28514442 and 2 more]; AGR2 (BioGRID) [PMID 30575818]; AHCY (BioGRID) [PMID 35831314]; AHCYL1 (BioGRID) [PMID 26344197]; AKAP1 (BioGRID) [PMID 34079125]; AKIRIN2 (BioGRID) [PMID 34711951]; ALDH1L1 (BioGRID) [PMID 29979702]; AMBRA1 (BioGRID) [PMID 25499913]; ANKRD36 (BioGRID) [PMID 35271311]; ANKZF1 (BioGRID) [PMID 35271311]; AR (BioGRID) [PMID 32814769]; ASF1B (BioGRID) [PMID 35831314]; ATF1 (BioGRID) [PMID 25192599]; ATG7 (BioGRID) [PMID 35831314]; ATP1A1 (BioGRID) [PMID 35681168]; ATXN3 (BioGRID) [PMID 30455355]; AURKB (IntAct/BioGRID) [PMID 32707033]; BABAM1 (IntAct) [PMID 19214193]; BAG1 (BioGRID) [PMID 33961781]; BAG3 (BioGRID) [PMID 23824909]; BAP1 (BioGRID) [PMID 35446349]; BIRC3 (BioGRID) [PMID 30948266].
PSMD12 interacts with BMAL1 (BioGRID) [PMID 29871923]; BRCA1 (BioGRID) [PMID 26831064]; CAD (BioGRID) [PMID 26344197]; CALM1 (BioGRID) [PMID 15840729]; CALM2 (BioGRID) [PMID 15840729]; CALM3 (BioGRID) [PMID 15840729]; CAMK1 (IntAct/BioGRID) [PMID 32707033]; CAMK2G (IntAct/BioGRID) [PMID 32707033]; CAPZA1 (BioGRID) [PMID 35831314]; CAT (IntAct/BioGRID) [PMID 29568061]; CAV1 (BioGRID) [PMID 34079125]; CCDC74A (BioGRID) [PMID 33961781]; CCDC74B (IntAct/BioGRID) [PMID 26186194, 28514442, 33961781]; CCDC92 (IntAct/BioGRID) [PMID 26186194, 28514442, 33961781]; CCND2 (BioGRID) [PMID 27371349]; CCNF (BioGRID) [PMID 33729478]; CD274 (BioGRID) [PMID 32941674]; CDC42 (BioGRID) [PMID 31478661]; CDC5L (IntAct/BioGRID) [PMID 20467437]; CDKN3 (BioGRID) [PMID 28675297]; CFTR (IntAct/BioGRID) [PMID 26618866, 29924966, 36012204]; COPE (BioGRID) [PMID 26344197]; COPS2 (IntAct) [PMID 19214193]; COPS3 (IntAct) [PMID 19214193]; COPS4 (IntAct) [PMID 19214193].
PSMD12 interacts with COPS5 (IntAct) [PMID 19214193]; COPS6 (IntAct) [PMID 19214193]; COPS7A (IntAct/BioGRID) [PMID 19214193, 26344197]; COPS8 (IntAct) [PMID 19214193]; CSDE1 (BioGRID) [PMID 35831314]; CUL1 (BioGRID) [PMID 26344197]; CUL4A (BioGRID) [PMID 32235678]; DCLRE1B (HPRD) [PMID 16990800]; DCTN2 (BioGRID) [PMID 34079125]; DDB1 (IntAct/BioGRID) [PMID 19214193, 35831314]; DDI1 (BioGRID) [PMID 27114451]; DDI2 (BioGRID) [PMID 27114451]; DESI1 (BioGRID) [PMID 29666234]; DHRS9 (HPRD) [PMID 14743216, 16990800]; DNAJC5 (IntAct/BioGRID) [PMID 29997244]; DOCK6 (IntAct/BioGRID) [PMID 32203420]; DVL2 (BioGRID) [PMID 35831314]; ECPAS (IntAct/BioGRID) [PMID 22863883, 24811749, 26344197, 35271311]; EIF3C (IntAct/BioGRID) [PMID 28514442, 33961781]; EIF3D (IntAct/BioGRID) [PMID 20890303]; EIF3E (IntAct/BioGRID) [PMID 20890303, 26344197, 28514442, 33961781]; EIF3H (IntAct/BioGRID) [PMID 28514442, 33961781]; EIF3K (BioGRID) [PMID 35271311]; EIF3L (IntAct/BioGRID) [PMID 28514442]; EIF3M (IntAct/BioGRID) [PMID 28514442, 33961781, 35271311].
PSMD12 interacts with EIF4G1 (BioGRID) [PMID 35831314]; ELOC (HPRD) [PMID 16990800]; ELP1 (BioGRID) [PMID 26344197]; ENPP1 (BioGRID) [PMID 27226596]; ERCC6 (BioGRID) [PMID 26030138]; ESR2 (IntAct) [PMID 21182203]; EZH2 (BioGRID) [PMID 36517590]; FBXO32 (BioGRID) [PMID 33462405]; FKBP8 (BioGRID) [PMID 17573772]; FLNB (BioGRID) [PMID 22863883]; FLNC (BioGRID) [PMID 22863883]; FTSJ1 (IntAct) [PMID 17353931]; FUS (BioGRID) [PMID 25192599]; FZR1 (BioGRID) [PMID 33306668]; GART (BioGRID) [PMID 35831314]; GBF1 (BioGRID) [PMID 31519766]; GH1 (IntAct) [PMID 17353931]; GOLGA4 (BioGRID) [PMID 35831314]; GSPT1 (BioGRID) [PMID 35831314]; HAPSTR1 (BioGRID) [PMID 35776542]; HDLBP (BioGRID) [PMID 22939629]; HECTD1 (BioGRID) [PMID 33711283]; HEXIM1 (BioGRID) [PMID 29845934]; HMGB2 (BioGRID) [PMID 27226596]; HMGN5 (BioGRID) [PMID 35271311].
PSMD12 interacts with HNRNPA0 (BioGRID) [PMID 22863883]; HNRNPF (BioGRID) [PMID 35831314]; HSD17B10 (IntAct/BioGRID) [PMID 29128334]; HSP90AB1 (BioGRID) [PMID 35831314]; HSPA1A (BioGRID) [PMID 32687490]; HSPA1B (BioGRID) [PMID 32687490]; HSPA5 (BioGRID) [PMID 35831314, 36042349]; HSPA7 (BioGRID) [PMID 32687490]; HSPA9 (BioGRID) [PMID 35831314]; HSPH1 (BioGRID) [PMID 35831314]; HTRA4 (IntAct/BioGRID) [PMID 31470122]; HUWE1 (IntAct/BioGRID) [PMID 19214193, 25147182]; IFI16 (BioGRID) [PMID 31665637]; IKBKE (IntAct) [PMID 17353931]; IMPDH2 (BioGRID) [PMID 34079125, 35831314]; INSIG2 (BioGRID) [PMID 19815544]; INTU (IntAct/BioGRID) [PMID 27173435]; IPO5 (BioGRID) [PMID 35831314]; ITGAV (BioGRID) [PMID 26344197]; JUN (IntAct) [PMID 25609649]; KCMF1 (BioGRID) [PMID 22863883]; KCNQ1 (HPRD) [PMID 14743216]; KDELR1 (IntAct/BioGRID) [PMID 28514442]; KIF14 (BioGRID) [PMID 31586073]; KIF23 (BioGRID) [PMID 31586073].
PSMD12 interacts with KIF5B (BioGRID) [PMID 35831314]; KLC1 (BioGRID) [PMID 35831314]; KLF16 (IntAct/BioGRID) [PMID 35140242]; KLF8 (IntAct/BioGRID) [PMID 35140242]; KRAS (BioGRID) [PMID 27684187, 34079125]; LAMTOR1 (BioGRID) [PMID 34079125]; LARP7 (BioGRID) [PMID 29845934]; LRPPRC (BioGRID) [PMID 35831314]; LRRK2 (IntAct) [PMID 31046837]; MAF (BioGRID) [PMID 32842143]; MAGEA3 (BioGRID) [PMID 31267705]; MAP1B (BioGRID) [PMID 35777956]; MAP4 (BioGRID) [PMID 35831314]; MAPK6 (IntAct/BioGRID) [PMID 26972000]; MAPRE1 (BioGRID) [PMID 35271311]; MAPT (IntAct) [PMID 26269332, 35063084]; MCF2L2 (IntAct/BioGRID) [PMID 32203420]; MCFD2 (BioGRID) [PMID 26344197]; MCM7 (BioGRID) [PMID 26344197]; MEPCE (BioGRID) [PMID 29845934]; METTL14 (BioGRID) [PMID 36597993]; MOB3C (BioGRID) [PMID 37536630]; MSH6 (HPRD) [PMID 16990800]; MSN (BioGRID) [PMID 35831314]; MTHFD1 (BioGRID) [PMID 35831314].
PSMD12 interacts with MYO10 (BioGRID) [PMID 36861887]; NAA15 (BioGRID) [PMID 26344197]; NAA16 (BioGRID) [PMID 26344197]; NAP1L1 (HPRD) [PMID 16990800]; NASP (BioGRID) [PMID 35271311]; NBR1 (BioGRID) [PMID 33545068]; NCAPD2 (BioGRID) [PMID 35831314]; NFX1 (BioGRID) [PMID 31059266]; NINL (BioGRID) [PMID 26485645]; NLRP9 (BioGRID) [PMID 26344197]; NME2 (IntAct) [PMID 17353931]; NOS2 (BioGRID) [PMID 23438482]; NPM1 (BioGRID) [PMID 23402259]; NR2C2 (BioGRID) [PMID 30463901]; NSFL1C (BioGRID) [PMID 35552390]; OBSL1 (BioGRID) [PMID 31343991]; OGT (BioGRID) [PMID 32994395]; OTUB1 (BioGRID) [PMID 35831314]; P2RY6 (IntAct/BioGRID) [PMID 30833792]; PAAF1 (IntAct/BioGRID) [PMID 17353931, 19214193, 33961781, 35271311, 35831314]; PAK4 (IntAct) [PMID 29100370]; PANX1 (BioGRID) [PMID 34079125]; PARP1 (BioGRID) [PMID 35013556]; PCK1 (BioGRID) [PMID 21726808]; PELO (HPRD) [PMID 16990800].
PSMD12 interacts with PIPSL (BioGRID) [PMID 33961781]; PLEKHA4 (BioGRID) [PMID 31091453]; PLS3 (BioGRID) [PMID 35831314]; POLR3A (BioGRID) [PMID 35271311]; PPID (BioGRID) [PMID 26344197]; PPP2R1A (BioGRID) [PMID 35831314]; PRKCI (BioGRID) [PMID 35831314]; PRKN (BioGRID) [PMID 23503661, 35256949, 35509820]; PRNP (BioGRID) [PMID 36543142]; PRPH (BioGRID) [PMID 34079125]; PSMA1 (IntAct/BioGRID) [PMID 22939629, 26344197, 29636472, 30479383, 35271311, 35831314]; PSMA2 (IntAct/BioGRID/HPRD) [PMID 16990800, 19193609, 22939629, 26344197, 29636472, 30479383 and 3 more]; PSMA3 (IntAct/BioGRID/HPRD) [PMID 16990800, 26344197, 29636472, 30479383, 35831314]; PSMA4 (IntAct/BioGRID) [PMID 22939629, 26344197, 29636472, 30479383, 35271311, 35831314]; PSMA5 (IntAct/BioGRID/HPRD) [PMID 16990800, 22939629, 26344197, 29636472, 30479383, 35271311 and 1 more]; PSMA6 (IntAct/BioGRID/HPRD) [PMID 16990800, 22939629, 26344197, 29636472, 30479383, 35271311 and 1 more]; PSMA7 (IntAct/BioGRID/HPRD) [PMID 16990800, 19214193, 22939629, 26344197, 29636472, 30479383 and 2 more]; PSMB1 (IntAct/BioGRID/HPRD) [PMID 16990800, 22939629, 26344197, 29636472, 30479383, 35271311 and 1 more]; PSMB2 (IntAct/BioGRID) [PMID 22939629, 26344197, 29636472, 30479383, 35271311, 35831314]; PSMB3 (IntAct/BioGRID) [PMID 22939629, 26344197, 28514442, 29636472, 30479383, 35271311 and 1 more]; PSMB4 (IntAct/BioGRID) [PMID 22939629, 26186194, 26344197, 29636472, 30479383, 35271311 and 1 more]; PSMB5 (IntAct/BioGRID/HPRD) [PMID 14743216, 22939629, 26344197, 29636472, 30479383, 35271311 and 1 more]; PSMB6 (IntAct/BioGRID) [PMID 22939629, 26344197, 29636472, 30479383, 35271311, 35831314]; PSMB7 (IntAct/BioGRID/HPRD) [PMID 16990800, 22939629, 26186194, 26344197, 29636472, 30479383 and 2 more]; PSMB8 (BioGRID) [PMID 26344197, 35831314].
PSMD12 interacts with PSMB9 (IntAct/BioGRID) [PMID 26186194, 28514442, 33961781]; PSMC1 (IntAct/BioGRID/HPRD) [PMID 14743216, 16990800, 19214193, 22863883, 22939629, 24811749 and 8 more]; PSMC2 (IntAct/BioGRID/HPRD) [PMID 14743216, 16990800, 19214193, 22863883, 22939629, 24811749 and 7 more]; PSMC3 (IntAct/BioGRID/HPRD) [PMID 14743216, 16990800, 19214193, 22939629, 24811749, 26186194 and 8 more]; PSMC4 (IntAct/BioGRID/HPRD) [PMID 16990800, 19214193, 22863883, 22939629, 24811749, 26344197 and 7 more]; PSMC5 (IntAct/BioGRID/HPRD) [PMID 16990800, 19214193, 22863883, 22939629, 24811749, 26344197 and 7 more]; PSMC6 (IntAct/BioGRID/HPRD) [PMID 16990800, 20890303, 22863883, 22939629, 24811749, 26344197 and 7 more]; PSMD1 (IntAct/BioGRID) [PMID 19214193, 22863883, 22939629, 26344197, 27342858, 28514442 and 5 more]; PSMD10 (IntAct/BioGRID) [PMID 17353931, 19214193, 19490896, 22939629, 28292943, 28514442 and 3 more]; PSMD11 (IntAct/BioGRID/HPRD) [PMID 16990800, 19214193, 22863883, 22939629, 24811749, 26344197 and 8 more]; PSMD13 (IntAct/BioGRID/HPRD) [PMID 14743216, 16501559, 16990800, 17353931, 22863883, 22939629 and 10 more]; PSMD14 (IntAct/BioGRID) [PMID 17323924, 19214193, 19615732, 22863883, 22939629, 24811749 and 13 more]; PSMD2 (IntAct/BioGRID/HPRD) [PMID 16990800, 19214193, 22939629, 26344197, 27342858, 28514442 and 5 more]; PSMD3 (IntAct/BioGRID) [PMID 18775730, 19214193, 22863883, 22939629, 24811749, 26344197 and 7 more]; PSMD4 (IntAct/BioGRID/HPRD) [PMID 16990800, 22939629, 24811749, 26344197, 27114451, 27342858 and 6 more]; PSMD5 (IntAct/BioGRID) [PMID 19214193, 19490896, 26344197, 28514442, 33961781, 35831314]; PSMD6 (IntAct/BioGRID/HPRD) [PMID 14743216, 16990800, 17353931, 19214193, 22863883, 22939629 and 9 more]; PSMD7 (IntAct/BioGRID/HPRD) [PMID 14743216, 19214193, 19615732, 22863883, 22939629, 24811749 and 10 more]; PSMD8 (IntAct/BioGRID) [PMID 22939629, 24811749, 26344197, 27342858, 28514442, 29636472 and 3 more]; PSMD9 (BioGRID) [PMID 26344197, 33961781, 35271311, 35831314]; PSME1 (BioGRID) [PMID 22939629, 35831314]; PSME2 (BioGRID) [PMID 35831314]; PSME3 (IntAct/BioGRID) [PMID 22939629, 24811749]; PSME4 (BioGRID) [PMID 35271311]; PTCH1 (BioGRID) [PMID 26885983].
PSMD12 interacts with PTPN11 (BioGRID) [PMID 28675297]; PTPN2 (BioGRID) [PMID 28675297]; PTPN9 (BioGRID) [PMID 28675297]; PTPRM (BioGRID) [PMID 28675297]; PTPRO (BioGRID) [PMID 28675297]; PTPRU (BioGRID) [PMID 28675297]; RAB1A (BioGRID) [PMID 35831314]; RAD23A (BioGRID/HPRD) [PMID 16990800, 19013454]; RAD23B (IntAct/BioGRID/HPRD) [PMID 16990800, 20890303, 27114451]; RARA (BioGRID) [PMID 23402259]; RBM39 (BioGRID) [PMID 28302793]; RCC2 (BioGRID) [PMID 35831314]; RCL1 (HPRD) [PMID 16990800]; RDX (BioGRID) [PMID 35831314]; RECQL4 (BioGRID) [PMID 29229926]; RHOBTB2 (BioGRID) [PMID 31871319]; RHOH (BioGRID) [PMID 31871319]; RHOV (BioGRID) [PMID 31871319]; RITA1 (BioGRID) [PMID 35701858]; RMC1 (IntAct/BioGRID) [PMID 33144569]; RMND5A (BioGRID) [PMID 29911972]; RND2 (BioGRID) [PMID 31871319]; RNF11 (BioGRID) [PMID 23751493]; RNF185 (BioGRID) [PMID 17558393]; RNF2 (BioGRID) [PMID 24457600].
PSMD12 interacts with RNF20 (IntAct) [PMID 19214193]; RNH1 (BioGRID) [PMID 35831314]; RPN1 (IntAct) [PMID 24811749]; RPN2 (IntAct) [PMID 24811749]; RPS27A (BioGRID) [PMID 35271311]; RPS6KA5 (IntAct/BioGRID) [PMID 32707033]; S100A2 (BioGRID) [PMID 35831314]; SAFB2 (BioGRID) [PMID 35271311]; SAP130 (BioGRID) [PMID 35831314]; SART1 (BioGRID) [PMID 35831314]; SEM1 (IntAct/BioGRID) [PMID 16239144, 18775730, 24811749, 27342858, 30479383, 35271311]; SERF2 (HPRD) [PMID 14743216, 16990800]; SGTA (BioGRID) [PMID 26344197]; SHARPIN (BioGRID) [PMID 28775156]; SIRT7 (BioGRID) [PMID 22586326]; SLC16A11 (IntAct) [PMID 28666119]; SNRNP200 (IntAct) [PMID 24811749]; SNW1 (IntAct/BioGRID) [PMID 20467437]; SOCS2 (BioGRID) [PMID 28883622]; SOX2 (BioGRID) [PMID 34732716]; SQSTM1 (BioGRID) [PMID 22863883, 34079125]; STIP1 (BioGRID) [PMID 33239621]; STK4 (BioGRID) [PMID 35831314]; STKLD1 (BioGRID) [PMID 28514442, 33961781]; TEX101 (IntAct/BioGRID) [PMID 30097533].
PSMD12 interacts with TGM2 (BioGRID) [PMID 35831314]; TIPARP (BioGRID) [PMID 35439318]; TMEM31 (BioGRID) [PMID 33961781]; TPTE (BioGRID) [PMID 28675297]; TRAF6 (IntAct/DIP/BioGRID/HPRD) [PMID 14743216, 17353931]; TRIM11 (IntAct/BioGRID) [PMID 28514442, 33961781]; TRIM28 (BioGRID) [PMID 29955894]; TRIM67 (BioGRID) [PMID 36215168]; TXNL1 (BioGRID) [PMID 22863883]; TXNRD1 (BioGRID) [PMID 35831314]; U2AF2 (BioGRID) [PMID 35831314]; UBA52 (BioGRID) [PMID 35271311]; UBB (IntAct/BioGRID) [PMID 30479383, 35271311]; UBC (BioGRID) [PMID 16196087, 28190767, 33141564, 35271311]; UBE2M (BioGRID) [PMID 28581483]; UBE3A (BioGRID) [PMID 22645313, 29426014, 30257870, 33961781]; UBE3C (BioGRID) [PMID 35271311]; UBLCP1 (IntAct/BioGRID) [PMID 27880917, 28539385]; UBQLN1 (BioGRID) [PMID 27114451]; UBQLN2 (IntAct/BioGRID) [PMID 24811749, 27114451, 30442662, 35271311]; UBQLN4 (BioGRID) [PMID 29666234]; UCHL5 (IntAct/BioGRID) [PMID 18922472, 19490896, 19615732, 26186194, 28514442, 33961781 and 2 more]; UFL1 (BioGRID) [PMID 32807901]; UGGT1 (BioGRID) [PMID 22939629]; USP14 (IntAct/BioGRID) [PMID 19615732, 22939629, 26344197, 30425250, 31901637, 35271311].
PSMD12 interacts with USP15 (BioGRID) [PMID 35271311]; USP20 (IntAct/BioGRID) [PMID 19615732]; USP9Y (IntAct) [PMID 19214193]; VCAM1 (IntAct) [PMID 22623428]; VCP (BioGRID) [PMID 35271311, 35831314]; VIM (BioGRID) [PMID 34079125]; VIRMA (BioGRID) [PMID 29507755]; VPS33B (BioGRID) [PMID 29778605]; WARS1 (BioGRID) [PMID 35831314]; WDR5 (BioGRID) [PMID 33022573]; WDR6 (BioGRID) [PMID 35831314]; XRCC6 (BioGRID) [PMID 35271311]; ZDHHC5 (IntAct) [PMID 31402609]; ZFAND2A (BioGRID) [PMID 33961781]; ZFAND2B (BioGRID) [PMID 33961781]; ZRANB1 (BioGRID) [PMID 35944360].
PSMD12 is in a complex with ADRM1 (IntAct) [PMID 14681455, 19489727, 29636472]; PSMA1 (IntAct/CORUM) [PMID 11676531, 14681455, 19489727, 29636472]; PSMA2 (IntAct/CORUM) [PMID 11676531, 14681455, 19489727, 29636472]; PSMA3 (IntAct/CORUM) [PMID 11676531, 14681455, 19489727, 29636472]; PSMA4 (IntAct/CORUM) [PMID 11676531, 14681455, 19489727, 29636472]; PSMA5 (IntAct/CORUM) [PMID 11676531, 14681455, 19489727, 29636472]; PSMA6 (IntAct/CORUM) [PMID 11676531, 14681455, 19489727, 29636472]; PSMA7 (IntAct/CORUM) [PMID 11676531, 14681455, 19489727, 29636472]; PSMB1 (IntAct/CORUM) [PMID 11676531, 14681455, 19489727, 29636472]; PSMB2 (IntAct/CORUM) [PMID 11676531, 14681455, 19489727, 29636472]; PSMB3 (IntAct/CORUM) [PMID 11676531, 14681455, 19489727, 29636472]; PSMB4 (IntAct/CORUM) [PMID 11676531, 14681455, 19489727, 29636472]; PSMB5 (IntAct/CORUM) [PMID 11676531, 14681455, 19489727, 29636472]; PSMB6 (IntAct/CORUM) [PMID 11676531, 14681455, 19489727, 29636472]; PSMB7 (IntAct/CORUM) [PMID 11676531, 14681455, 19489727, 29636472]; PSMC1 (IntAct/CORUM) [PMID 9148964, 11676531, 14681455, 19489727, 29636472]; PSMC2 (IntAct/CORUM) [PMID 9148964, 11676531, 14681455, 19489727, 29636472]; PSMC3 (IntAct/CORUM) [PMID 9148964, 11676531, 14681455, 19489727, 29636472]; PSMC4 (IntAct/CORUM) [PMID 9148964, 11676531, 14681455, 19489727, 29636472]; PSMC5 (IntAct/CORUM) [PMID 9148964, 11676531, 14681455, 19489727, 29636472]; PSMC6 (IntAct/CORUM) [PMID 9148964, 11676531, 14681455, 19489727, 29636472]; PSMD1 (IntAct/CORUM) [PMID 9148964, 11676531, 14681455, 19489727, 29636472]; PSMD10 (CORUM) [PMID 9148964, 11676531]; PSMD11 (IntAct/CORUM) [PMID 9148964, 11676531, 14681455, 19489727, 29636472]; PSMD13 (IntAct/CORUM) [PMID 9148964, 11676531, 14681455, 19489727, 29636472].
PSMD12 is in a complex with PSMD14 (IntAct/CORUM) [PMID 9148964, 11676531, 14681455, 19489727, 29636472]; PSMD2 (IntAct/CORUM) [PMID 9148964, 11676531, 14681455, 19489727, 29636472]; PSMD3 (IntAct/CORUM) [PMID 9148964, 11676531, 14681455, 19489727, 29636472]; PSMD4 (IntAct/CORUM) [PMID 9148964, 11676531, 14681455, 19489727, 29636472]; PSMD5 (CORUM) [PMID 9148964, 11676531]; PSMD6 (IntAct/CORUM) [PMID 9148964, 11676531, 14681455, 19489727, 29636472]; PSMD7 (IntAct/CORUM) [PMID 9148964, 11676531, 14681455, 19489727, 29636472]; PSMD8 (IntAct/CORUM) [PMID 9148964, 11676531, 14681455, 19489727, 29636472]; PSMD9 (CORUM) [PMID 9148964, 11676531]; PSME1 (CORUM) [PMID 11676531]; PSME2 (CORUM) [PMID 11676531]; SEM1 (IntAct) [PMID 14681455, 19489727, 29636472].